Organism: Homo sapiens
Source: DisGeNET, all sources
Class: Disease or Syndrome

Score 0.3 or more (2):
- CELA3B (chymotrypsin like elastase 3B)
- MTOR (mechanistic target of rapamycin kinase)

Score 0.1 to 0.3 (49):
CFTR, PDX1, SPINK1, GATA6, CEL, HNF1B, SBDS, COX4I2, UBR1, JAG1, ATP6AP1, BLK, BRCA1, BRCA2, CDKN2A, CTNS, BPTF, FCGR2A, GCK, HFE, HNF4A, INS, KCNJ11, KRAS, SMAD4,
NEUROD1, PAX4, PRSS1, PRSS2, SLC12A2, SRP54, STX1A, ABCC8, HNF1A, TGFB1, TP53, KLF11, OFD1, EIF2AK3, CTRC, CLCA4, PUF60, PALLD, APPL1, DCTN4, EFL1, PALB2, DNAJC21, ARX

Score below 0.1, mostly text-mined (31):
TFPI, SCT, CELA1, CELA3A, GSTP1, ADRB2, ALB, CHEK1, CTRL, GIP, KRT8, MLN, OGG1, REG1A, CCL21, SST, TNF, TTR, TXNRD1, VWF, XRCC1, HSD17B6, KEAP1, SLC9A6, HPGDS,
MUS81, KCNIP4, MUC16, GLIS3, PLF, PANCR

Disease: Exocrine pancreatic insufficiency
UMLS: C0267963
